GNAT2
Homo sapiens, miEAA, miRTarBase mature

microRNAs (2):
hsa-miR-1-3p, hsa-miR-9-5p
